# ribonucleoside diphosphate catabolic process

Organism: Homo sapiens
Source: Harmonizome dataset GO Biological Process Annotations
Set type: biological process
Association: gene-biological process associations from curated gene annotations
Measurement: association by literature curation

The chemical reactions and pathways resulting in the breakdown of a ribonucleoside diphosphate, a compound consisting of a nucleobase linked to a ribose sugar esterified with diphosphate on the sugar. (Gene Ontology, GO_0009191)

Genes (7):
- ENTPD1 (ectonucleoside triphosphate diphosphohydrolase 1)
- ENTPD2 (ectonucleoside triphosphate diphosphohydrolase 2)
- ENTPD4 (ectonucleoside triphosphate diphosphohydrolase 4)
- NUDT16 (nudix hydrolase 16)
- NUDT18 (nudix hydrolase 18)
- NUDT5 (nudix hydrolase 5)
- NUDT9 (nudix hydrolase 9)

Link: http://amigo.geneontology.org/amigo/term/GO:0009191
